# SARS-COV-2-S3-3-UP HYDROXYCHLOROQUINE

Organism: Homo sapiens
Source: Enrichr library Enrichr Users Contributed Lists 2020
Set type: gene lists contributed by users
Resource: https://maayanlab.cloud/Enrichr

Up-regulated or higher (86):
ADAR AKR1B1 APOL1 APOL2 APOL6 BATF2 BST2 CASP7 CCL5 CMPK2 CXCL1 CXCL2 CXCL3 DDX60 DNAJA1 DTX3L EIF2AK2 EREG FN1 GBP1 GBP2 GBP3 GREM1 IER3 IFI35
IFI44 IFI44L IFIH1 IFIT1 IFIT1B IFIT2 IFIT3 IFITM1 IFITM2 IFITM3 IL6 IRF7 ISG15 ISG20 LAP3 MNDA MX1 MX2 MYD88 NAMPT NFKBIA NLRC5 NMI OAS1 OAS2
OAS3 OASL PARP12 PARP14 PARP9 PLSCR1 PNPT1 PSMA4 PSMA6 PSMB8 PSME2 PYHIN1 SAMD9L SAT1 SHOX2 SMIM3 SOD2 SP110 SP140 SP140L SSB STAT1 STAT2 TAP1 TDRD7
THEMIS2 TMEM123 TNFAIP3 TRIM21 TRIM25 UBA7 UBE2L6 USP18 USP41P XAF1 ZNFX1
